microRNA set: protein-macromolecule adaptor activity (GO:0030674)
Species: Rattus norvegicus
Database: miEAA, GO Annotations indirect mature

microRNAs (22):
rno-let-7a-5p, rno-let-7b-5p, rno-let-7e-5p, rno-miR-133a-5p, rno-miR-139-5p, rno-miR-17-5p, rno-miR-19b-3p, rno-miR-204-5p, rno-miR-24-3p, rno-miR-290, rno-miR-298-5p, rno-miR-29a-3p, rno-miR-29b-3p, rno-miR-29c-3p, rno-miR-30a-5p, rno-miR-320-3p, rno-miR-338-3p, rno-miR-34a-5p, rno-miR-382-5p, rno-miR-485-5p, rno-miR-497-5p, rno-miR-98-5p
